Set: NATEGLINIDE
Species: Homo sapiens
Database: Harmonizome dataset DGIdb Drug Targets 2026
Link: https://dgidb.org/results?searchType=drug&searchTerms=NATEGLINIDE
Set type: drug
Association: protein-drug associations by data aggregation and curation
Measurement: association by data aggregation

Genes (9):
ABCC8, KCNJ1, KCNJ11, CALCA, CYP2C9, CYP2C19, CYP1A2, CYP3A4, CYP2D6
